# autophagy

Organism: Xenopus tropicalis
Source: Gene Ontology annotations
Aspect: biological process
Evidence codes: IBA biological aspect of ancestor; IEA electronic annotation; ISS sequence or structural similarity

The cellular catabolic process in which cells digest cellular materials, such as organelles and other macromolecular constituents, or non-self materials such as intracellular pathogens. Autophagy serves to provide essential nutrients under conditions of cellular stress; or can remodel intracellular structures during cell differentiation.

Genes annotated directly (8):
- atg3 (autophagy related 3): acts upstream of or within, ISS; IEA
- atg4c (autophagy related 4C, cysteine peptidase): acts upstream of or within, ISS
- becn1 (beclin 1, autophagy related): acts upstream of or within, IEA; ISS
- c1h9orf72 (chromosome 1 C9orf72 homolog): involved in, IBA
- eva1a (eva-1 homolog A): involved in, IBA
- nrbf2 (nuclear receptor binding factor 2): acts upstream of or within, IEA | involved in, IBA
- tecpr1 (tectonin beta-propeller repeat containing 1): acts upstream of or within, ISS
- vcp (valosin containing protein): acts upstream of or within, ISS

Genes annotated directly: acts upstream of or within, IEA (18):
- ambra1 (autophagy/beclin-1 regulator 1)
- atg101 (autophagy related 101)
- atg12 (autophagy related 12)
- atg13 (autophagy related 13)
- atg14 (autophagy related 14)
- atg2a (autophagy related 2A)
- atg2b (autophagy related 2B)
- atg5 (autophagy related 5)
- atg7 (autophagy related 7)
- atg9a (autophagy related 9A)
- atg9b (autophagy related 9B)
- bcas3 (breast carcinoma amplified sequence 3)
- map1lc3c (microtubule associated protein 1 light chain 3 gamma)
- ulk1 (unc-51 like autophagy activating kinase 1)
- ulk2 (unc-51 like autophagy activating kinase 2)
- ulk3 (unc-51 like kinase 3)
- uvrag (UV radiation resistance associated)
- vps11 (VPS11, CORVET/HOPS core subunit)

Further genes annotated to more specific terms (77):
tp53inp2, tmem41b, rubcnl, nbr1, pik3c3, gabarapl1, ubxn2a, spart, pik3r4, retreg1, sqstm1, vti1a, ufc1, vps37b, nipsnap2, lrba, snx7, wdfy3, atg16l2, acbd5, atg4b, vps13d, vps25, atp2a2, ufl1,
gabarapl2, sting1, atg4a, afg2b, wdr45b, rb1cc1, spata18a, atg16l1, stk35, emc6, lix1, rab33a, uba5, vps41, vps13c, atg4d, wdr45, epg5, wipi1, gabarap, lamp2, ei24, nipsnap1, tp53inp1, elapor1,
ufm1, cisd2, rab33b, map1lc3a, lix1l, stbd1, retreg3, atg10, LOC100496229, wipi2, atp13a2, tex264, rab3gap2, vps39, spata18b, vti1b, map1lc3b, snx30, nsfl1c, fundc1, stx12, vps13a, ubxn2b, mfsd8, nipsnap3a,
bnip3, snx14

Identifier: GO:0006914
Parent terms: is a catabolic process; is a process utilizing autophagic mechanism
Child terms with annotated genes: autophagy of mitochondrion (45); macroautophagy (93); microautophagy (20); autophagy of peroxisome (10); chaperone-mediated autophagy (1); protein targeting to vacuole involved in autophagy (1)
